Organism: Homo sapiens
Source: DisGeNET, curated associations
Class: Disease or Syndrome

Associated genes (6):
- IFNG (interferon gamma): score 0.40; CTD; 1 papers
- IL10 (interleukin 10): score 0.40; CTD; 0 papers
- IL17A (interleukin 17A): score 0.40; CTD; 1 papers
- CTLA4 (cytotoxic T-lymphocyte associated protein 4): score 0.36; CTD; 1 papers
- MTHFR (methylenetetrahydrofolate reductase): score 0.34; CTD; 1 papers
- UGT2B17 (UDP glucuronosyltransferase family 2 member B17): score 0.32; CTD; 1 papers

Disease: Graft-vs-Host Disease
UMLS: C0018133
